Organism: Canis lupus familiaris
Source: Gene Ontology annotations
Aspect: biological process
Evidence codes: IBA biological aspect of ancestor; IEA electronic annotation

Genes annotated directly (4):
- AGO1 (argonaute RISC component 1): involved in, IBA
- AGO2 (argonaute RISC catalytic component 2): involved in, IBA
- HELZ (helicase with zinc finger): involved in, IBA; IEA
- MOV10L1 (Mov10 like RNA helicase 1): involved in, IBA

Further genes annotated to more specific terms (271):
CNOT1, CNOT6, CNOT7, DHX9, EIF4G1, H19, LIMD1, LOC102153904, LOC119881440, MIR1-1, MIR1-2, MIR101-1, MIR101-2, MIR103-1, MIR103-2, MIR105A, MIR105B, MIR106A, MIR107, MIR10A, MIR10B, MIR1185, MIR122, MIR124-1, MIR124-2,
MIR124-3, MIR1249, MIR1251, MIR125A, MIR125B-1, MIR125B-2, MIR127, MIR129-1, MIR129-2, MIR1296, MIR1306, MIR1307, MIR130A, MIR132, MIR133A, MIR133B, MIR133C, MIR134, MIR135A-1, MIR135A-2, MIR135B, MIR136, MIR137, MIR138A, MIR138B,
MIR140, MIR141, MIR142, MIR143, MIR144, MIR145, MIR146B, MIR147, MIR148A, MIR148B, MIR149, MIR150, MIR152, MIR155, MIR15A, MIR15B, MIR16-1, MIR16-2, MIR17, MIR181A-1, MIR181A-2, MIR181B-2, MIR181C, MIR182, MIR183,
MIR184, MIR186, MIR187, MIR188, MIR18A, MIR18B, MIR190A, MIR190B, MIR191, MIR1912, MIR192, MIR193A, MIR193B, MIR194, MIR195, MIR196A-1, MIR196A-2, MIR196B, MIR199-1, MIR199-2, MIR199-3, MIR19A, MIR19B-1, MIR19B-2, MIR200A,
MIR200B, MIR200C, MIR203, MIR205, MIR206, MIR207, MIR208A, MIR208B, MIR20A, MIR20B, MIR210, MIR212, MIR214, MIR215, MIR216A, MIR217, MIR218-1, MIR218-2, MIR219-1, MIR219-2, MIR224, MIR23A, MIR23B, MIR24-1, MIR24-2,
MIR25, MIR26A-1, MIR26A-2, MIR26B, MIR28, MIR299, MIR29A, MIR29B-1, MIR29B-2, MIR29C-1, MIR300, MIR302A, MIR302B, MIR302C, MIR302D, MIR30A, MIR30B, MIR30C-1, MIR30C-2, MIR30D, MIR30E, MIR32, MIR320, MIR323, MIR324,
MIR326, MIR328, MIR329B, MIR330, MIR331, MIR335, MIR338, MIR339-1, MIR33A, MIR33B, MIR340, MIR342, MIR345, MIR346, MIR34A, MIR34B, MIR34C, MIR350, MIR361, MIR367, MIR370, MIR374B, MIR375, MIR376A-2, MIR377,
MIR378, MIR381, MIR382, MIR383, MIR384, MIR3958, MIR409, MIR410, MIR411, MIR423A, MIR424, MIR425, MIR432, MIR433, MIR448, MIR449A, MIR449B, MIR450A, MIR450B, MIR451, MIR452, MIR454, MIR455, MIR485, MIR487A,
MIR487B, MIR488, MIR489, MIR490, MIR491, MIR494, MIR496, MIR497, MIR499, MIR500, MIR502, MIR503, MIR504, MIR505, MIR539, MIR542, MIR543, MIR544, MIR551A, MIR551B, MIR574, MIR582, MIR592, MIR599, MIR615,
MIR628, MIR631, MIR632, MIR653, MIR665, MIR671, MIR676, MIR7-1, MIR7-3, MIR744, MIR761, MIR764, MIR802, MIR872, MIR874, MIR875, MIR876, MIR885, MIR9-1, MIR9-2, MIR9-3, MIR92A-1, MIR92A-2, MIR93, MIR96,
MIR98, MIR99A-1, MIR99A-2, MIR99B, MIRLET7A-1, MIRLET7A-2, MIRLET7B, MIRLET7C, MIRLET7D, MIRLET7E, MIRLET7F, MIRLET7F2, MIRLET7G, PIWIL2, RAN, TNRC6A, TNRC6B, TNRC6C, TRIM71, WTIP, ZFP36

GO term: regulatory ncRNA-mediated post-transcriptional gene silencing
A posttranscriptional gene silencing pathway in which regulatory RNAs elicit silencing of specific target genes, either by mRNA destabilization or inhibition of translation.
Identifier: GO:0035194
Synonyms: ncRNA-mediated post-transcriptional gene silencing; posttranscriptional gene silencing by RNA; RNA-dependent post-transcriptional gene silencing; RNA-mediated post-transcriptional gene silencing; RNA-mediated posttranscriptional gene silencing
Parent terms: is a post-transcriptional gene silencing; is a regulatory ncRNA-mediated gene silencing
Child terms with annotated genes: miRNA-mediated post-transcriptional gene silencing (272); siRNA-mediated post-transcriptional gene silencing (1); piRNA-mediated gene silencing by mRNA destabilization (2)
